# Myb/SANT domain containing

Organism: Homo sapiens
Source: HGNC gene groups

References: PMID:35980103.

Members (54):
- ZNF541 (zinc finger protein 541)
- TADA2B (transcriptional adaptor 2B)
- CHD7 (chromodomain helicase DNA binding protein 7)
- BDP1 (BDP1 general transcription factor IIIB subunit)
- MTA3 (metastasis associated 1 family member 3)
- EZH1 (enhancer of zeste 1 polycomb repressive complex 2 subunit)
- MSANTD5 (Myb/SANT DNA binding domain containing 5)
- EP400 (E1A binding protein p400)
- MIS18BP1 (MIS18 binding protein 1)
- DMTF1 (cyclin D binding myb like transcription factor 1)
- SMARCA5 (SNF2 related chromatin remodeling ATPase 5)
- MTA1 (metastasis associated 1)
- NCOR1 (nuclear receptor corepressor 1)
- ZZZ3 (zinc finger ZZ-type containing 3)
- GON4L (gon-4 like)
- SMARCC2 (SWI/SNF related BAF chromatin remodeling complex subunit C2)
- RCOR3 (REST corepressor 3)
- BACC1 (BPTF associated chromatin complex component 1)
- RERE (arginine-glutamic acid dipeptide repeats)
- MIER1 (MIER1 transcriptional regulator)
- MTA2 (metastasis associated 1 family member 2)
- MYBL1 (MYB proto-oncogene like 1)
- MYSM1 (Myb like, SWIRM and MPN domains 1)
- DNAJC2 (DnaJ heat shock protein family (Hsp40) member C2)
- MIER2 (MIER family member 2)
- TERB1 (telomere repeat binding bouquet formation protein 1)
- TADA2A (transcriptional adaptor 2A)
- SNAPC4 (small nuclear RNA activating complex polypeptide 4)
- TERF1 (telomeric repeat binding factor 1)
- TTF1 (transcription termination factor 1)
- MSANTD4 (Myb/SANT DNA binding domain containing 4 with coiled-coils)
- MSANTD3 (Myb/SANT DNA binding domain containing 3)
- TERF2 (telomeric repeat binding factor 2)
- ZKSCAN2 (zinc finger with KRAB and SCAN domains 2)
- DNAJC1 (DnaJ heat shock protein family (Hsp40) member C1)
- CHD6 (chromodomain helicase DNA binding protein 6)
- CDC5L (cell division cycle 5 like)
- MIER3 (MIER family member 3)
- SMARCC1 (SWI/SNF related BAF chromatin remodeling complex subunit C1)
- MIDEAS (mitotic deacetylase associated SANT domain protein)
- RCOR1 (REST corepressor 1)
- TRERF1 (transcriptional regulating factor 1)
- MSANTD1 (Myb/SANT DNA binding domain containing 1)
- EZH2 (enhancer of zeste 2 polycomb repressive complex 2 subunit)
- RCOR2 (REST corepressor 2)
- MYBL2 (MYB proto-oncogene like 2)
- SMARCA1 (SNF2 related chromatin remodeling ATPase 1)
- CRAMP1 (cramped chromatin regulator 1)
- DMAP1 (DNA methyltransferase 1 associated protein 1)
- MSANTD2 (Myb/SANT DNA binding domain containing 2)
- MYB (MYB proto-oncogene, transcription factor)
- MYPOP (Myb related transcription factor, partner of profilin)
- ZSCAN20 (zinc finger and SCAN domain containing 20)
- NCOR2 (nuclear receptor corepressor 2)

Identifier: HGNC group 532
